Organism: Homo sapiens
Source: Probes & Drugs

Targets (6):
- DDAH1 (dimethylarginine dimethylaminohydrolase 1): biochemical pActivity 5.11
- ENGASE (endo-beta-N-acetylglucosaminidase): cellular pActivity 4.7
- FFP: biochemical pActivity 4.54
- IDO2 (indoleamine 2,3-dioxygenase 2): biochemical pActivity 5.75; cellular pActivity 5.75
- REP: biochemical pActivity 6.01
- SARM1 (sterile alpha and TIR motif containing 1): cellular pActivity 5.1

Compound: TENATOPRAZOLE
